Gene set: Vitelliform macular dystrophy
Species: Homo sapiens
Database: Enrichr library Jensen DISEASES
Set type: genes associated with a disease
Resource: http://diseases.jensenlab.org/

Genes (13):
ROM1 SCGB1A1 MAK PYGM IMPG2 SYT7 BEST1 BEST3 RAB3IP ABCA4 GPT BEST2 BEST4
